Phenotype: abnormal platelet morphology
Species: Mus musculus
Database: Mouse Genome Informatics, Mammalian Phenotype annotations of single-gene genotypes
Description: any structural anomaly of blood plasma cells derived from megakaryocytes, which function to promote blood clotting
Identifier: MP:0004720
Synonyms: abnormal platelets morphology; abnormal thrombocyte morphology
Parent terms: is a abnormal blood cell morphology; is a abnormal myeloid cell morphology
Child terms with annotated genes: abnormal thrombopoiesis (14); abnormal platelet volume (233); abnormal platelet shape (10); abnormal platelet dense granule morphology (25); abnormal platelet cell number (398); abnormal platelet alpha-granule morphology (9)
Further genes annotated only to more specific terms: 583

Genes whose perturbation gives this phenotype (17):
- Gt(ROSA)26Sor (gene trap ROSA 26, Philippe Soriano): Gt(ROSA)26Sor<tm2(H1/tetO-RNAi:Kdm1a)Arte>/Gt(ROSA)26Sor<+> PMID:22699452
- Myh9 (myosin, heavy polypeptide 9, non-muscle): Myh9<tm1.1Mjk>/Myh9<+> PMID:21908426; Myh9<tm1.1Mjk>/Myh9<tm1.1Mjk> PMID:21908426; Myh9<tm7.1Rsad>/Myh9<+> PMID:21908426; 3 more
- Coro1c (coronin, actin binding protein 1C): Coro1c<tm1d(KOMP)Wtsi>/Coro1c<tm1d(KOMP)Wtsi> PMID:31677819
- Smap1 (small ArfGAP 1): Smap1<tm1.1Sata>/Smap1<tm1.1Sata> PMID:23434593
- Zfpm1 (zinc finger protein, multitype 1): Zfpm1<tm1.1Geab>/Zfpm1<tm1.1Geab> PMID:19927129
- Mecom (MDS1 and EVI1 complex locus): Mecom<tm1.1Miku>/Mecom<+> PMID:18682242
- Tuba4a (tubulin, alpha 4A): Tuba4a<m1Frla>/Tuba4a<m1Frla> PMID:30760556
- Nbeal2 (neurobeachin-like 2): Nbeal2<tm1Lex>/Nbeal2<tm1Lex> PMID:23863626; Nbeal2<tm1a(EUCOMM)Wtsi>/Nbeal2<tm1a(EUCOMM)Wtsi> PMID:25258341
- Zfp385a (zinc finger protein 385A): Zfp385a<tm1Ber>/Zfp385a<tm1Ber> PMID:11927637
- Pik3c2a (phosphatidylinositol-4-phosphate 3-kinase catalytic subunit type 2 alpha): Pik3c2a<tm1Bvan>/Pik3c2a<+> PMID:26109204
- Slfn14 (schlafen 14): Slfn14<em1Nvm>/Slfn14<+> PMID:33496736
- Gp1bb (glycoprotein Ib, beta polypeptide): Gp1bb<tm1Frla>/Gp1bb<tm1Frla> PMID:17095718; Gp1bb<tm2Frla>/Gp1bb<tm2Frla> PMID:17095718
- Wdr1 (WD repeat domain 1): Wdr1<rede>/Wdr1<rede> PMID:17515402
- Agbl4 (ATP/GTP binding protein-like 4): Agbl4<Tn(pb-Act-RFP)1.080115015-HRAZhu>/Agbl4<Tn(pb-Act-RFP)1.080115015-HRAZhu> PMID:25332286
- Or2l13b (olfactory receptor family 2 subfamily L member 13B): Or2l13b<em1Scjc>/Or2l13b<em1Scjc> PMID:35324479
- Abcg5 (ATP binding cassette subfamily G member 5): Abcg5<trac>/Abcg5<trac> PMID:19846887
- Svil (supervillin): Svil<Gt(RRF043)Byg>/Svil<Gt(RRF043)Byg> PMID:22550155
